Organism: Rattus norvegicus
Source: Alliance of Genome Resources disease annotations
Evidence codes: IEA electronic annotation

Associated genes (1):
- Catip (ciliogenesis associated TTC17 interacting protein): implicated via orthology, IEA based on CATIP (Hsa)

Disease: spermatogenic failure 54
A spermatogenic failure characterized by male infertility due to oligoteratoasthenozoospermia, with markedly reduced sperm counts and severely reduced or absent sperm motility that has material basis in homozygous or compound heterozygous mutation in the CATIP gene on chromosome 2q35.
Identifier: DOID:0112335
Synonyms: SPGF54
Parent terms: is a autosomal recessive disease; is a spermatogenic failure
